# tRNA-specific adenosine-34 deaminase complex

Organism: Macaca mulatta
Source: Gene Ontology annotations
Aspect: cellular component
Evidence codes: IEA electronic annotation

A protein complex that possesses tRNA-specific adenosine-34 deaminase activity. In eukaryotes the complex is a heterodimer; the subunits are known as Tad2p and Tad3p in yeasts and Adat2 and Adat3 in human.

Genes annotated directly (1):
- ADAT2 (adenosine deaminase tRNA specific 2): part of, IEA

Identifier: GO:0052718
Synonyms: tRNA-A34 deaminase complex
Parent terms: is a intracellular protein-containing complex; is a catalytic complex
